Organism: Mus musculus
Source: miEAA, miRTarBase mature

microRNAs (12):
mmu-miR-466e-3p, mmu-miR-467g, mmu-miR-1192, mmu-miR-669f-3p, mmu-miR-381-3p, mmu-miR-495-3p, mmu-miR-539-3p, mmu-miR-466n-3p, mmu-miR-466a-3p, mmu-miR-466d-3p, mmu-miR-297b-3p, mmu-miR-669m-3p

microRNA set: Alg6
